decreased U2-type prespliceosome assembly
Schizosaccharomyces pombe, PomBase single-locus phenotype annotations

A cellular process phenotype observed in the vegetative growth phase of the life cycle in which U2-type prespliceosome assembly is decreased. The U2-type prespliceosome is formed by association of the 5' splice site with the U1 snRNP, while the branch point sequence is recognized by the U2 snRNP, and also contains other proteins.

Identifier: FYPO:0003631
Synonyms: decreased U2-type prespliceosome assembly during vegetative growth; reduced U2-type prespliceosome assembly
Parent terms: is a abnormal ribonucleoprotein complex assembly

Genes whose perturbation gives this phenotype (1):
- prp11 (ATP-dependent RNA helicase Prp11): prp11-deltaE (partial_amino_acid_deletion, Not assayed or wild type, Electrophoretic mobility shift assay data) PMID:14713954; prp11-deltaB (partial_amino_acid_deletion, Not assayed or wild type, Electrophoretic mobility shift assay data) PMID:14713954; prp11-deltaC (partial_amino_acid_deletion, Not assayed or wild type, Electrophoretic mobility shift assay data) PMID:14713954; 7 more
